Organism: Danio rerio
Source: Gene Ontology annotations
Aspect: biological process
Evidence codes: IEA electronic annotation

Genes annotated directly (1):
- snx12 (sorting nexin 12): involved in, IEA

Further genes annotated to more specific terms (32):
aacs gcgb cep131 aldh7a1 gcga gck si:dkey-206f10.1 edem2 rfx6 mcu gripap1 syt7b mtnr1ba pofut4 si:dkey-211g8.9 lyplal1 edem1 tmem181 syt7a rhbdf1b uqcc2 oaz1b cnsta ier3ip1 rhbdf1a
oaz1a rfx3 nkd1 si:ch211-132f19.7 chga pofut3 mtnr1bb

GO term: regulation of protein transport
Any process that modulates the frequency, rate or extent of the directed movement of a protein into, out of or within a cell, or between cells, by means of some agent such as a transporter or pore.
Identifier: GO:0051223
Parent terms: is a regulation of transport; is a regulation of establishment of protein localization
Regulates: regulates protein transport
Child terms with annotated genes: regulation of intracellular protein transport (6); regulation of Golgi to plasma membrane protein transport (3); regulation of protein secretion (22); positive regulation of protein transport (18); negative regulation of protein transport (7); regulation of retrograde protein transport, ER to cytosol (2)
